Organism: Homo sapiens
Source: miEAA, GO Annotations indirect mature

microRNAs (8):
hsa-miR-26a-2-3p, hsa-let-7a-5p, hsa-miR-4778-5p, hsa-miR-7114-5p, hsa-miR-134-3p, hsa-miR-215-5p, hsa-miR-192-5p, hsa-miR-26a-1-3p

microRNA set: uridine catabolic process (GO:0006218)
